# dependence

Organism: Homo sapiens
Source: Harmonizome dataset GeneRIF Biological Term Annotations
Set type: biological term
Association: gene-biological term associations from literature-supported statements describing functions of genes
Measurement: association by literature curation

Genes (391):
KCNQ2, LMAN2L, SLC19A3, HIF1A, ARRB2, DUSP8, CHRNA4, CYP2D6, MTHFR, AKR1C3, CHRNA5, SRF, RAB7A, NOTCH1, TNFRSF9, HSD17B3, GABRG3, NOS2, SLC19A2, HBB, MELK, INSR, GABBR1, SCN1A, APOBEC3B,
GLB1, SLC6A1, AMPD1, IGF2, YWHAE, HGF, ENO2, CDNF, ABCC1, CALY, PTP4A1, TRPM4, MET, TAP2, COL25A1, GRIA1, CHAT, NRXN1, ITGA4, DRD5, SNCA, CARTPT, APOBEC3G, PHLPP1, LGMN,
NUAK1, KCNQ1, SCARB1, CD81, CABP1, IL15, PHF3, C3, SLC1A2, DRD3, HGS, CXCR4, RB1, SELE, MAP3K4, GRIN3A, HTR1B, NPY2R, GABRG2, PPP1R1B, NR3C1, UBAP2, SLC6A2, PRKCB, FN1,
EPHA2, NRXN3, TPH2, CASP9, CCN2, CD4, NPY, CHRNA6, MAPK14, NSF, ANO1, NRDC, GATA4, TNFRSF1B, DLG4, CSTB, DBH, HOMER1, NTF3, FTO, NEUROD2, TACR1, BMI1, NFKB1, NSD1,
TRB, CFTR, NPPA, F3, DDC, CACNA1C, TGFB1, DLC1, GABRA1, MCFD2, PEX5L, EGF, STAT3, NTSR1, GRIK3, LMAN2, GAD1, SIGLEC8, SCN5A, CDKN1B, APBB1, SOX2, BBC3, RGS17, CHRNA3,
KCNN4, HTR3B, IGF1, ARID1A, SLC5A5, MMACHC, CNTN2, GALR1, SPAST, COMT, ADCY7, ADPGK, APOBEC3A, CLCN4, TBX21, ARID1B, IL5, NRBF2, PKD2, MMP9, GABARAP, ID2, PRKCZ, ASIC1, CYP2E1,
PNMT, SHH, CERK, GRM8, ASPNAT, FAM53B, ADH1C, IL1B, SERPINB2, ADH1B, TP53, PRL, TACR3, MAPKAP1, BCL2, SRD5A1, KCNH2, TNPO3, TNFSF13B, WLS, NR4A2, ITGAV, CACNA1G, MAPK1, COL18A1,
GSTP1, VEGFA, CD28, GLI1, FMO1, KPNA3, VPS39, GJA8, RHOA, MPDZ, CASP3, KLF11, MRTFA, ATP7B, TP63, CHRM2, ID4, ALDH1A1, TPH1, INHA, NTRK1, FAAH, DTNBP1, SLC18A2, CCR5,
CHRNB4, GCK, SHC3, RAD52, GRIN2A, NPY5R, CHRNA2, AIFM1, PPIA, ASTN1, HSF1, ETF1, ALDH2, PTEN, PIK3CA, REN, KCNA1, PARP1, OPRK1, PROKR2, HLA-DRB1, NOS1, BCL2L11, S100A4, SH2D1A,
CHRNB1, MAP3K5, NPY1R, GABRA2, MLH1, HOXD9, KAT2B, TFAP2B, TAS2R38, SYPL1, DPYSL2, ZNF699, OPRD1, KCNJ6, TSNAXIP1, PCSK1, NTRK3, CHRNB3, SP1, SGIP1, CNR1, KIAA0040, ADH7, KLHDC8A, CHRNA7,
EYS, CDKN1A, BDNF, CAMK2A, TRPV6, GABRG1, CCND1, CRP, GABRR2, CYP2A6, NTRK2, HTR3A, GABRA6, HLA-DRA, PRKCA, AKR1D1, BCL2L1, CHRNB2, MECOM, HPSE, GAD2, VAV1, ANKK1, ADH4, PDYN,
LGALS1, SLC6A4, PRKDC, COL1A2, TTC12, DRD1, GHRL, SLU7, SLC6A9, ERN1, NFE2L2, EGFR, KCNA5, DUSP3, BRCA1, HTR2C, APOE, NKAIN1, GRIN1, SNAI1, HIP1, TP73, SGCE, KCND3, UNC5D,
NGF, AUTS2, RICTOR, SERPINE1, TNF, ANAPC1, CTNNBIP1, THSD7B, IL1RN, ADH1A, ROR1, HOMER2, F2, MITF, TBC1D15, SLCO3A1, GRIK1, ERBB2, GABRA4, NEXN, LRP8, AKT1, DRD4, SLC7A11, CHRM1,
MAPK3, MTOR, PNOC, ITGB1, OPRM1, GJA1, FRMD4A, SLC6A3, TLR2, PRKAG2, PRNP, FYN, SCN4B, ABCB1, KCNJ2, SLC22A3, HSP90AA1, TNFRSF13B, ESR1, GSTM1, MCL1, CPB2, ID3, JAK2, YWHAG,
FBN1, HTR2A, MYC, GABBR2, ABLIM1, HTR1A, PRKCE, CACNA1F, GRM3, CD14, NCAM1, BRAF, DNM1, TAS2R16, IGF1R, PLA2G2A, PER3, FHL2, STH, MDFI, SCN4A, GABRR1, CSNK1E, DCLRE1C, CRHR1,
TNKS2, MAOA, CACNA1A, ADRB2, BAX, POMC, SDHAF3, DRD2, TNFRSF1A, ESR2, CANX, NOS3, SERINC2, CR2, TRPC1, PTCH1
